Dermal Translucency
Homo sapiens, Harmonizome dataset DisGeNET Gene-Phenotype Associations

An abnormally increased ability of the skin to permit light to pass through (translucency) such that subcutaneous structures such as veins display an increased degree of visibility. (Human Phenotype Ontology, HP_0010648)

Link: https://www.disgenet.org/browser/0/1/0/C1836646
Set type: phenotype
Association: gene-phenotype associations curated from genetic association studies
Measurement: genetic association by data aggregation from genome-wide association and other genetic association studies

Genes (10):
POLR3A ZMPSTE24 PPP1CB TGFBR1 PYCR1 TGFBR2 CHD1 SLC25A24 COL3A1 LMNA
